Organism: Homo sapiens
Source: Harmonizome dataset GeneRIF Biological Term Annotations
Set type: biological term
Association: gene-biological term associations from literature-supported statements describing functions of genes
Measurement: association by literature curation

Genes (125):
- ACE (angiotensin I converting enzyme)
- ACVR1 (activin A receptor type 1)
- ADAR (adenosine deaminase RNA specific)
- ADIPOQ (adiponectin, C1Q and collagen domain containing)
- AFP (alpha fetoprotein)
- AGTR1 (angiotensin II receptor type 1)
- AKT1 (AKT serine/threonine kinase 1)
- ALB (albumin)
- AMACR (alpha-methylacyl-CoA racemase)
- AMY1A (amylase alpha 1A)
- ANTXR2 (ANTXR cell adhesion molecule 2)
- AR (androgen receptor)
- BCL11A (BCL11 transcription factor A)
- BCL2L12 (BCL2 like 12)
- BEST1 (bestrophin 1)
- BIRC7 (baculoviral IAP repeat containing 7)
- BRAF (B-Raf proto-oncogene, serine/threonine kinase)
- BRCA1 (BRCA1 DNA repair associated)
- BRCA2 (BRCA2 DNA repair associated)
- CALB2 (calbindin 2)
- CALCA (calcitonin related polypeptide alpha)
- CASR (calcium sensing receptor)
- CCR5 (C-C motif chemokine receptor 5)
- CD200 (CD200 molecule)
- CD34 (CD34 molecule)
- CFC1 (cryptic, EGF-CFC family member 1)
- COL4A1 (collagen type IV alpha 1 chain)
- CRYAA (crystallin alpha A)
- CS (citrate synthase)
- CXCL12 (C-X-C motif chemokine ligand 12)
- CXCL13 (C-X-C motif chemokine ligand 13)
- CXCR4 (C-X-C motif chemokine receptor 4)
- CYP7B1 (cytochrome P450 family 7 subfamily B member 1)
- DISC1 (DISC1 scaffold protein)
- ERBB2 (erb-b2 receptor tyrosine kinase 2)
- ERN1 (endoplasmic reticulum to nucleus signaling 1)
- ESR1 (estrogen receptor 1)
- ESR2 (estrogen receptor 2)
- F2 (coagulation factor II, thrombin)
- F7 (coagulation factor VII)
- F8 (coagulation factor VIII)
- FGF10 (fibroblast growth factor 10)
- FN1 (fibronectin 1)
- FOXA2 (forkhead box A2)
- FOXC2 (forkhead box C2)
- FOXL2 (forkhead box L2)
- FTO (FTO alpha-ketoglutarate dependent dioxygenase)
- FUT2 (fucosyltransferase 2 (H blood group))
- GDF1 (growth differentiation factor 1)
- GJA1 (gap junction protein alpha 1)
- GJB2 (gap junction protein beta 2)
- GJB6 (gap junction protein beta 6)
- GLI3 (GLI family zinc finger 3)
- GOLM1 (golgi membrane protein 1)
- GPR33 (G protein-coupled receptor 33)
- GSN (gelsolin)
- HDAC6 (histone deacetylase 6)
- HIF1A (hypoxia inducible factor 1 subunit alpha)
- HSPB8 (heat shock protein family B (small) member 8)
- IL23R (interleukin 23 receptor)
- INHA (inhibin subunit alpha)
- JAK2 (Janus kinase 2)
- KCNMA1 (potassium calcium-activated channel subfamily M alpha 1)
- KDR (kinase insert domain receptor)
- KIR2DS1 (killer cell immunoglobulin like receptor, two Ig domains and short cytoplasmic tail 1)
- KISS1 (KiSS-1 metastasis suppressor)
- KIT (KIT proto-oncogene, receptor tyrosine kinase)
- KITLG (KIT ligand)
- KLF1 (KLF transcription factor 1)
- KRT19 (keratin 19)
- LAPTM4B (lysosomal protein transmembrane 4 beta)
- LRIG1 (leucine rich repeats and immunoglobulin like domains 1)
- LUM (lumican)
- MAPT (microtubule associated protein tau)
- MECP2 (methyl-CpG binding protein 2)
- MIR181B1 (microRNA 181b-1)
- MIR190A (microRNA 190a)
- MIR21 (microRNA 21)
- MIR423 (microRNA 423)
- MIR95 (microRNA 95)
- MLANA (melan-A)
- MSLNL (mesothelin like)
- MTDH (metadherin)
- MTOR (mechanistic target of rapamycin kinase)
- MYBBP1A (MYB binding protein 1a)
- NOD2 (nucleotide binding oligomerization domain containing 2)
- NOS3 (nitric oxide synthase 3)
- NPM1 (nucleophosmin 1)
- NPPB (natriuretic peptide B)
- NPY (neuropeptide Y)
- NRG1 (neuregulin 1)
- PAH (phenylalanine hydroxylase)
- PCSK9 (proprotein convertase subtilisin/kexin type 9)
- PDE3B (phosphodiesterase 3B)
- PDGFC (platelet derived growth factor C)
- PDGFRA (platelet derived growth factor receptor alpha)
- PDGFRB (platelet derived growth factor receptor beta)
- PITX2 (paired like homeodomain 2)
- PKD2 (polycystin 2, transient receptor potential cation channel)
- POLD1 (DNA polymerase delta 1, catalytic subunit)
- PPARG (peroxisome proliferator activated receptor gamma)
- PRF1 (perforin 1)
- PTEN (phosphatase and tensin homolog)
- PTGS2 (prostaglandin-endoperoxide synthase 2)
- PTPN1 (protein tyrosine phosphatase non-receptor type 1)
- PTPRC (protein tyrosine phosphatase receptor type C)
- RHNO1 (RAD9-HUS1-RAD1 interacting nuclear orphan 1)
- RNASE8 (ribonuclease A family member 8)
- SGCE (sarcoglycan epsilon)
- SIRT1 (sirtuin 1)
- SLC2A4 (solute carrier family 2 member 4)
- SLC45A3 (solute carrier family 45 member 3)
- SLC4A1 (solute carrier family 4 member 1 (Diego blood group))
- SSTR2 (somatostatin receptor 2)
- STS (steroid sulfatase)
- SV2A (synaptic vesicle glycoprotein 2A)
- SYNM (synemin)
- TARDBP (TAR DNA binding protein)
- TLR7 (toll like receptor 7)
- TRAF6 (TNF receptor associated factor 6)
- TSPAN12 (tetraspanin 12)
- TXN (thioredoxin)
- XIAP (X-linked inhibitor of apoptosis)
- ZEB2 (zinc finger E-box binding homeobox 2)
- ZIC3 (Zic family zinc finger 3)

Gene set: great
